# backward locomotion variant WBPhenotype:0001005

Organism: Caenorhabditis elegans
Source: WormEnrichr library Phenotypes WormBase 2018
Set type: genes associated with a phenotype

Genes (144):
- ins-4 (putative insulin-like peptide beta-type 1)
- egl-11
- egl-44 (TEA domain-containing protein;Transcription enhancer factor-like protein egl-44)
- 21ur-13027 (ncRNA)
- unc-85 (putative histone chaperone asf-1)
- tyra-2 (Tyramine receptor tyra-2)
- unc-42 (Homeobox protein unc-42)
- pkc-1 (Protein kinase C;Protein kinase C-like 1B)
- lov-1 (Location of vulva defective 1)
- tdc-1 (Tyrosine decarboxylase)
- flp-19 (WANQVRF-amide)
- ser-1 (G-protein coupled receptors family 1 profile domain-containing protein)
- pdl-1 (Phosphodiesterase delta-like protein)
- snf-7 (Transporter)
- mab-31 (Male abnormal protein mab-31)
- egas-2 (EGF-like domain-containing protein)
- gpa-6 (Guanine nucleotide-binding protein alpha-6 subunit)
- acr-2 (Acetylcholine receptor subunit beta-type acr-2)
- cogc-1 (Conserved oligomeric Golgi complex subunit 1)
- egl-40
- unc-4 (Homeobox protein unc-4)
- gpa-5 (Guanine nucleotide-binding protein alpha-5 subunit)
- M01A10.7 (ncRNA)
- delm-1 (DEgenerin Linked to Mechanosensation)
- goa-1 (Guanine nucleotide-binding protein G(o) subunit alpha)
- T10A3.2 (ncRNA)
- lon-2 (LONg)
- gpa-7 (Guanine nucleotide-binding protein alpha-7 subunit)
- sup-9 (Two pore potassium channel protein sup-9)
- ser-6 (G-protein coupled receptors family 1 profile domain-containing protein)
- nlp-15 (Neuropeptide-Like Protein)
- K11G12.9 (ncRNA)
- nlp-17 (Neuropeptide-Like Protein)
- ins-28 (INSulin related)
- egas-3 (EGF-like domain-containing protein)
- unc-75 (RRM domain-containing protein)
- apa-2 (AP-2 complex subunit alpha)
- cat-2 (Biopterin-dependent aromatic amino acid hydroxylase family profile domain-containing protein;Tyrosine 3-monooxygenase)
- flr-1 (amiloride-sensitive sodium channel family protein)
- del-7 (Acid-sensing ion channel 1-like)
- unc-40 (Netrin receptor unc-40)
- dpl-1 (Transcription factor dpl-1)
- lgc-55 (Ligand-Gated ion Channel)
- ets-10 (ETS class transcription factor)
- egl-28
- basl-1 (Aromatic-L-amino-acid decarboxylase)
- unc-63 (Acetylcholine receptor subunit alpha-type unc-63)
- eat-16 (RGS domain-containing protein;Regulator of G-protein signaling 7)
- osm-9 (Ion transport domain-containing protein)
- C15C8.6 (Serpentine Receptor, class Z)
- F54E4.4 (ShKT domain-containing protein)
- gpa-15 (Guanine nucleotide-binding protein alpha-15 subunit)
- egl-8 (1-phosphatidylinositol 4,5-bisphosphate phosphodiesterase;1-phosphatidylinositol 4,5-bisphosphate phosphodiesterase beta egl-8;Phosphoinositide phospholipase C)
- unc-14 (RUN domain-containing protein)
- npr-12 (G-protein coupled receptors family 1 profile domain-containing protein)
- egl-2 (Potassium voltage-gated channel protein eag)
- acr-18 (AcetylCholine Receptor)
- ocrl-1 (Rho-GAP domain-containing protein)
- unc-86 (Transcription factor unc-86)
- irx-1 (Putative iroquois-class homeodomain protein irx-1)
- snf-4 (pseudo)
- npr-9 (Galanin-like G-protein coupled receptor npr-9)
- unc-7 (Innexin;Innexin unc-7)
- daf-7 (Dauer larva development regulatory growth factor daf-7)
- acr-11 (AcetylCholine Receptor)
- unc-79 (Uncoordinated protein 79)
- gpa-10 (Guanine nucleotide-binding protein alpha-10 subunit)
- flp-18 (SVPGVLRF-amide 3)
- acr-3 (Acetylcholine receptor subunit beta-type acr-3)
- unc-10 (Rab-3-interacting molecule unc-10)
- bas-1 (Aromatic-L-amino-acid decarboxylase)
- unc-2 (Voltage-dependent calcium channel type A subunit alpha-1)
- gpb-2 (Guanine nucleotide-binding protein subunit beta-2)
- unc-115 (Actin-binding lim zn-finger protein limatin involved in axon guidance)
- egl-14
- egl-10 (Regulator of G-protein signaling egl-10)
- acr-6 (AcetylCholine Receptor)
- unc-27 (Troponin I 2)
- flp-28 (FMRF-Like Peptide)
- egl-20 (Protein Wnt)
- ZK1010.t1 (tRNA-Ser)
- unc-30 (Homeobox domain-containing protein;Homeobox protein unc-30)
- ins-15 (INSulin related)
- delm-2 (DEgenerin Linked to Mechanosensation)
- unc-43 (Calcium/calmodulin-dependent protein kinase II association-domain domain-containing protein;Calcium/calmodulin-dependent protein kinase type II)
- flp-6 (QQDSEVEREMM)
- unc-25 (Glutamate decarboxylase;Glutamate decarboxylase 1)
- sem-4 (Spalt-like protein sem-4)
- mab-21 (Protein male abnormal 21)
- unc-55 (Nuclear hormone receptor unc-55)
- unc-47 (Vesicular GABA transporter)
- egl-1 (Programmed cell death activator egl-1)
- unc-80 (Protein unc-80)
- npr-3 (Neuropeptide receptor 3)
- egl-19 (Voltage-dependent L-type calcium channel subunit alpha)
- gpa-16 (Guanine nucleotide-binding protein alpha-16 subunit)
- unc-77 (Sodium leak channel NALCN)
- C27H5.10 (ncRNA)
- unc-8 (Degenerin unc-8)
- M03B6.4 (uncharacterized protein)
- srp-8 (Serpin domain-containing protein)
- dop-3 (Dopamine receptor 3)
- gpa-4 (Guanine nucleotide-binding protein alpha-4 subunit)
- gpa-9 (Guanine nucleotide-binding protein alpha-9 subunit)
- egl-46 (Transcription factor egl-46)
- unc-49 (Gamma-aminobutyric acid receptor subunit beta;Neur_chan_memb domain-containing protein;Neurotransmitter-gated ion-channel ligand-binding domain-containing protein;Neurotransmitter-gated ion-channel transmembrane domain-containing protein;uncharacterized protein)
- acr-10 (AcetylCholine Receptor)
- acd-2 (DEgenerin Like)
- egl-36 (Potassium voltage-gated channel protein egl-36)
- acr-21 (AcetylCholine Receptor)
- C15C8.8 (uncharacterized protein)
- T10A3.5 (ncRNA)
- egl-47 (putative G-protein coupled receptor egl-47)
- unc-59 (Septin)
- egl-30 (Guanine nucleotide-binding protein subunit alpha)
- egl-49
- W07E11.1 (glutamate synthase (NADH))
- daf-5 (Ski protein homolog)
- unc-46 (Lysosome-associated membrane glycoprotein 5)
- unc-89 (Muscle M-line assembly protein unc-89)
- sma-3 (Dwarfin sma-3)
- ceh-13 (Homeobox protein ceh-13)
- egl-13 (HMG box domain-containing protein;Transcription factor egl-13)
- npr-1 (Neuropeptide receptor npr-1)
- lev-1 (Acetylcholine receptor subunit beta-type lev-1)
- odr-3 (Guanine nucleotide-binding protein alpha-17 subunit)
- gpa-14 (Guanine nucleotide-binding protein alpha-14 subunit)
- unc-116 (Kinesin heavy chain)
- C27H5.9 (ncRNA)
- snf-2 (Transporter)
- unc-53 (Adapter protein unc-53;Calponin-homology (CH) domain-containing protein)
- gpa-13 (Guanine nucleotide-binding protein alpha-13 subunit)
- npr-10 (G-protein coupled receptors family 1 profile domain-containing protein)
- nlp-20 (Neuropeptide-Like Protein)
- unc-123
- egl-15 (Myoblast growth factor receptor egl-15;receptor protein-tyrosine kinase)
- tom-1 (Lethal giant larvae homologue 2 domain-containing protein;V-SNARE coiled-coil homology domain-containing protein)
- unc-6 (Netrin unc-6)
- gpa-11 (Guanine nucleotide-binding protein alpha-11 subunit)
- hlb-1 (Liprin-beta homolog)
- egl-23 (Potassium channel domain-containing protein)
- mab-9 (T-box protein 12)
- dop-1 (Dopamine receptor 1)
- ins-25 (INSulin related)
